Gene set: PMC8709578-elife-69843-supp3.xlsx-ERα HSF1 Ctr Vs input-Gene Name HSF1
Species: Homo sapiens
Database: Enrichr library Rummagene transcription factors
Study: PMC8709578
Set type: gene sets mined from supplementary tables of open-access papers
Resource: https://rummagene.com/

Genes (25):
CWH43, SETD1A, EEIG1, BRPF1, NUCKS1, TIMM22, EAPP, UNCX, ARHGEF16, SFSWAP, PERM1, MREG, CROCC, EXOSC8, GRAP, RSBN1, ATG13, UBB, SLC39A13, ESRP1, GRAPL, KDM8, KIAA0586, WDR74, SMARCD2
